Organism: Rattus norvegicus
Source: Gene Ontology annotations
Aspect: biological process
Evidence codes: IEA electronic annotation; ISO sequence orthology

Genes annotated directly (5):
- Hey2 (hes-related family bHLH transcription factor with YRPW motif 2): involved in, IEA; ISO
- Tmed2 (transmembrane p24 trafficking protein 2): involved in, ISO
- Hey1 (hes-related family bHLH transcription factor with YRPW motif 1): involved in, ISO
- Hes1 (hes family bHLH transcription factor 1): involved in, IEA; ISO
- Rbpj (recombination signal binding protein for immunoglobulin kappa J region): involved in, ISO

Genes annotated directly: acts upstream of or within, ISO (21):
- Akt1 (AKT serine/threonine kinase 1)
- Asz1 (ankyrin repeat, SAM and basic leucine zipper domain containing 1)
- Ccn1 (cellular communication network factor 1)
- Fbxw8 (F-box and WD repeat domain containing 8)
- Fzd5 (frizzled class receptor 5)
- Ggnbp2 (gametogenetin binding protein 2)
- Hs6st1 (heparan sulfate 6-O-sulfotransferase 1)
- Junb (JunB proto-oncogene, AP-1 transcription factor subunit)
- Llgl2 (LLGL scribble cell polarity complex component 2)
- Mapk1 (mitogen activated protein kinase 1)
- Ncoa6 (nuclear receptor coactivator 6)
- Nfe2 (nuclear factor, erythroid 2)
- Nsdhl (NAD(P) dependent 3-beta-hydroxysteroid dehydrogenase NSDHL)
- Ovol2 (ovo-like zinc finger 2)
- Plcd1 (phospholipase C, delta 1)
- Plcd3 (phospholipase C, delta 3)
- Plg (plasminogen)
- Syde1 (synapse defective Rho GTPase activating protein 1)
- Vash1 (vasohibin 1)
- Vash2 (vasohibin 2)
- Wnt2 (Wnt family member 2)

GO term: labyrinthine layer blood vessel development
The process whose specific outcome is the progression of a blood vessel of the labyrinthine layer of the placenta over time, from its formation to the mature structure. The embryonic vessels grow through the layer to come in close contact with the maternal blood supply.
Identifier: GO:0060716
Parent terms: is a embryonic organ development; is a placenta blood vessel development; part of labyrinthine layer development
